PMC5009750 F1
Homo sapiens, Enrichr library PFOCR Pathways 2023

Study: PMC5009750
Set type: genes read from a pathway figure of a published paper
Resource: https://pfocr.wikipathways.org/

Genes (39):
LBP, LCK, TNFSF14, TRAF2, BLNK, TNFSF11, PLCG1, LTA, LAT, LY96, CXCL1, LYN, TRAF3, CD40, BCR, NGF, SYK, CNTF, TIRAP, LTBR, XIAP, NFKB1, PLAU, TRAF6, CD14,
TNF, RELA, BCL2, NFKB2, PTGS2, TRADD, PRKCB, CXCL12, ATM, TRIM25, CXCL2, CFLAR, ZAP70, LTB
